Disease: Leber congenital amaurosis 6
Species: Rattus norvegicus
Database: Rat Genome Database disease ontology annotations
Description: A Leber congenital amaurosis that is characterized by early photophobia, hypermetropia less than +7 diopters, and visual acuity in the range of 20/400 to count fingers and has material basis in mutation in the RPGRIP1 gene on chromosome 14q11.
Identifier: DOID:0110329
Synonyms: LCA6
Parent terms: is a autosomal recessive disease; is a Leber congenital amaurosis
Evidence codes: ISO sequence orthology; ISS sequence or structural similarity

Genes annotated directly (2):
- Mks1 (MKS transition zone complex subunit 1): ISO from ClinVar PMID:17397051
- Rpgrip1 (RPGR interacting protein 1): ISO from CTD; ISO from OMIM; ISO from ClinVar PMID:11283794; 1 more
